Organism: Mus musculus
Source: TransmiR v3, literature

Repressed microRNAs (2):
- mmu-mir-196b: PMID 19278956
- mmu-mir-21: PMID 19278956

Transcription factor: Gfi1 (growth factor independent 1 transcription repressor)
